GO Biological Process Annotations 2023
Organism: Homo sapiens
Source: Harmonizome
curated annotations of genes with biological processes

viral exocytosis: ARL8B
oligopeptide transport: CDH17, SLC15A2
  The directed movement of oligopeptides into, out of or within a cell, or between cells, by means of some agent such as a transporter or pore. Oligopeptides are molecules that contain a small number (2 to 20) of amino-acid residues connected by peptide linkages. (Gene Ontology, GO_0006857)
resolution of mitotic recombination intermediates: GEN1, XRCC3
  The cleavage and rejoining of intermediates, mitotic recombination to produce two intact molecules in which genetic material has been exchanged. (Gene Ontology, GO_0071140)
positive regulation of phagosome maturation: PLA2G5
coumarin catabolic process: CYP2A6
  The chemical reactions and pathways resulting in the breakdown of coumarins, compounds derived from the phenylacrylic skeleton of cinnamic acids. (Gene Ontology, GO_0046226)
cellular response to oxygen-glucose deprivation: TSC1
seminiferous tubule development: ING2
  The reproductive developmental process whose specific outcome is the progression of the seminiferous tubule over time, from its formation to the mature structure. Seminiferous tubules are ducts located in the testicles, and are the specific location of meiosis, and the subsequent creation of gametes, namely spermatozoa. (Gene Ontology, GO_0072520)
positive regulation of diacylglycerol kinase activity: MAPT
midgut development: FOXF1, FOXL1, SMO
  The process whose specific outcome is the progression of the midgut over time, from its formation to the mature structure. The midgut is the middle part of the alimentary canal from the stomach, or entrance of the bile duct, to, or including, the large intestine. (Gene Ontology, GO_0007494)
determination of ventral identity: ANKS1B
neutrophil apoptotic process: HCAR2, IL6
  Any apoptotic process in a neutrophil, any of the immature or mature forms of a granular leukocyte that in its mature form has a nucleus with three to five lobes connected by slender threads of chromatin, and cytoplasm containing fine inconspicuous granules and stainable by neutral dyes. (Gene Ontology, GO_0001781)
neural plate regionalization: CELSR2
  The pattern specification process that results in the subdivision of an axis or axes of the neural plate in space to define an area or volume in which specific patterns of cell differentiation will take place or in which cells interpret a specific environment. (Gene Ontology, GO_0060897)
response to growth hormone: AKT1, IGFBP5, TRIM16
  Any process that results in a change in state or activity of a cell or an organism (in terms of movement, secretion, enzyme production, gene expression, etc.) as a result of a growth hormone stimulus. Growth hormone is a peptide hormone that binds to the growth hormone receptor and stimulates growth. (Gene Ontology, GO_0060416)
protein polyglycylation: TTLL10, TTLL3, TTLL8
  The addition of glycyl units covalently bound to the gamma carboxyl group peptidyl-glutamic acid. (Gene Ontology, GO_0018094)
arginine catabolic process to proline: OAT
mitochondrial membrane fission: DNM1L
epicardium-derived cardiac fibroblast cell development: PDCD4, SPRY1, TGFBR3
apical constriction: CCDC88C
  The actin-mediated process that results in the contraction of the apical end of a polarized columnar epithelial cell. (Gene Ontology, GO_0003383)
glycine receptor clustering: GPHN
  The receptor clustering process in which glycine receptors are localized to distinct domains in the cell membrane. (Gene Ontology, GO_0072579)
T cell extravasation: CCL2, CD99, F11R, ITGAL, XG
  The migration of a T cell from the blood vessels into the surrounding tissue. (Gene Ontology, GO_0072683)
ammonium homeostasis: OTC, RHAG, RHBG, RHCE, RHCG, RHD
  Any biological process involved in the maintenance of an internal steady state of ammonia. (Gene Ontology, GO_0097272)
negative regulation of cholesterol import: APOA2, APOC3
  Any process that decreases the rate, frequency or extent of cholesterol import. Cholesterol import is the directed movement of cholesterol into a cell or organelle. (Gene Ontology, GO_0060621)
cellular response to nicotine: B2M, BAD, NFKB1, RELA, TNF
  Any process that results in a change in state or activity of a cell (in terms of movement, secretion, enzyme production, gene expression, etc.) as a result of a nicotine stimulus. (Gene Ontology, GO_0071316)
cellular response to sodium dodecyl sulfate: ZNF16
  Any process that results in a change in state or activity of a cell (in terms of movement, secretion, enzyme production, gene expression, etc.) as a result of a sodium dodecyl sulfate (SDS) stimulus. (Gene Ontology, GO_0072707)
interleukin-17A-mediated signaling pathway: IL17A, IL17RA, IL17RC, MAP3K7, TRAF3IP2, TRAF6
putrescine acetylation: SLC38A2
  The modification of putrescine by addition of acetyl groups. (Gene Ontology, GO_0032920)
secondary heart field specification: BMP4, ISL1, LRP2, MEF2C, MESP1
  The process that results in the delineation of a specific region of the lateral mesoderm into the area which will form the majority of the mesodermal component of the right ventricle, arterial pole (outflow tract) and venous pole (inflow tract). (Gene Ontology, GO_0003139)
D-ribose catabolic process: NUDT5
  The chemical reactions and pathways resulting in the breakdown of D-ribose (ribo-pentose). (Gene Ontology, GO_0019303)
tRNA (guanine-N7)-methylation: METTL1, WDR4
salivary gland morphogenesis: FGFR2, NKX3-1, TGFB1, TGFB2, TGFB3
  The process in which the anatomical structures of the salivary gland are generated and organized. (Gene Ontology, GO_0007435)
